GO term: 3'-phosphoadenosine 5'-phosphosulfate metabolic process
Species: Macaca mulatta
Database: Gene Ontology annotations
Description: The chemical reactions and pathways involving 3'-phosphoadenosine 5'-phosphosulfate, a naturally occurring mixed anhydride. It is an intermediate in the formation of a variety of sulfo compounds in biological systems.
Identifier: GO:0050427
Synonyms: 3'-phosphoadenosine 5'-phosphosulfate metabolism; 3'-phosphoadenosine 5'-phosphosulphate metabolic process; 3'-phosphoadenosine 5'-phosphosulphate metabolism; 3'-phosphoadenylyl-sulfate metabolic process; 3'-phosphoadenylyl-sulfate metabolism; adenosine 3'-phosphate 5'-phosphosulfate metabolic process
Parent terms: is a sulfur compound metabolic process; is a purine ribonucleotide metabolic process; is a purine ribonucleoside bisphosphate metabolic process; is a oxoacid metabolic process
Child terms with annotated genes: 3'-phosphoadenosine 5'-phosphosulfate biosynthetic process (2)
Aspect: biological process
Evidence codes: IEA electronic annotation

Genes annotated directly: involved in, IEA (9):
- SULT2B1 (sulfotransferase family 2B member 1)
- SULT2A1 (sulfotransferase family 2A member 1)
- SULT1C4 (sulfotransferase family 1C member 4)
- SULT1B1 (sulfotransferase family 1B member 1)
- ENPP1 (ectonucleotide pyrophosphatase/phosphodiesterase 1)
- TPST1 (tyrosylprotein sulfotransferase 1)
- SULT1E1 (sulfotransferase family 1E member 1)
- SULT1C3 (sulfotransferase family 1C member 3)
- TPST2 (tyrosylprotein sulfotransferase 2)

Further genes annotated to more specific terms (2):
- PAPSS1 (3'-phosphoadenosine 5'-phosphosulfate synthase 1)
- PAPSS2 (3'-phosphoadenosine 5'-phosphosulfate synthase 2)
